Pseudogout
Homo sapiens, DisGeNET, all sources

UMLS: C0033802
Class: Disease or Syndrome

Score 0.1 to 0.3 (1):
ANKH

Score below 0.1, mostly text-mined (14):
ANK1, HLA-A, ENPP1, ALPL, ANXA5, FXYD2, HFE, HLA-B, IL17A, INSRR, MMP3, TNFRSF11B, POMC, SLC12A3
